Organism: Mus musculus
Source: DoRothEA, low-confidence levels D and E
Confidence scale: A (highest, curated) to E (lowest, predicted from motifs or co-expression)

Confidence E, negative mode of regulation (378):
Marf1, Khdc4, Ints4, Slc60a2b, Synrg, Thoc2, Taf1, Pus7l, Zscan12, Zfp626, Carf, Zfy1, Gpatch2l, Epg5, Rnf169, Rbm12b2, Supt7l, Shprh, Med23, Yipf4, Mon2, Vps36, Nup43, Zfp953, Ubn2,
Tardbp, Mbd1, Jrkl, Elp1, AW554918, Zbtb1, Rpain, Mdm4, Tmem212, Cep97, Zfp451, Smarcad1, Atm, Exosc2, Cdk13, Ccnt2, Rnf34, Zfp354b, Prpf4b, Tial1, Pex1, Cbfa2t2, Alg10, Casp8ap2, Fra10ac1,
Jrk, Wdr11, Gabpb2, Upf3b, Fbxo22, Zfp182, Zfp59, Avl9, Lrch3, Trim56, Ttbk2, Elp2, Zfc3h1, Pcid2, Ccp110, Supt20, Ints2, Xpnpep3, Fsaf1, Slc60a2a, Smc5, Zfp507, Msl2, Thada, Zfp110,
Slc60a2c, R3hcc1l, Trim52, Foxj3, Bub3, Ints8, Scaf11, Ankrd42, Snhg4, Mtx3, Pabir2, 3110040N11Rik, Ptar1, Srrm1, Exosc8, Crebzf, Usp45, Phip, Npat, Atxn3, Rnpc3, Trappc6b, Cept1, Clk4, Rbm26,
Mau2, Smyd4, Alkbh6, Nfya, Exoc1, Slf2, Scai, Cdan1, C2cd3, Hars2, Kansl3, Mllt6, Ttc17, Brd8, Zfp445, Znhit6, Mphosph8, Fan1, Mknk1, Pnpt1, Ppwd1, Atf7, Zzz3, Ddx55, Cpsf7,
Dmtf1l, Zfp558, Pms1, Rsrp1, Cspp1, Zfp607b, Usp49, Fubp1, Rbm4, Zranb2, Dnajb14, Ice2, Klhl28, Poli, Zfp605, Ccdc174, Spg11, Tnrc6b, Zfp30, Zfp518a, Rufy2, Uba5, Zfy2, Clcc1, Prpf3,
Lonp2, Haus6, Ccdc66, Med17, Zfp623, Polg2, Epm2aip1, St7l, Ptcd3, Zfp369, Mcm9, Bclaf3, Zbtb37, Edrf1, Stxbp4, Tet2, Trnt1, Zfp322a, Cwc22, Nr2c2, Zfp260, Prr14l, Apaf1, Phc3, Orc2,
Aarsd1, R3hdm2, Zc3h8, Zfp607a, 4933427D14Rik, Smad4, Dmtf1, Scyl3, Snrnp48, Med6, Zscan29, Atg12, Ago3, Wdr75, Nol8, Zfp595, Setdb1, Ncbp1, Wdr33, Tmem260, Zfp128, Lhx4, Anapc4, Stx17, Crbn,
Angel2, Zfp641, Zfp207, Prr3, Zcchc8, Spdye4b, Polh, Spdye4a, Trmt13, Mosmo, N4bp2l2, Ggnbp2, Fmr1, Tube1, Trmt10b, Dcaf17, Rpap2, Pcnx4, Mipol1, Traf6, Gtpbp10, Atad2b, Prdm2, Zfp850, 3110001I22Rik,
Nek9, Snapc3, Zbtb26, Ddx17, Cpsf6, Smad5, Atr, Mga, Celf1, Tasor, Zfp62, Zfp974, Tas2r108, AI597479, Nemf, Hycc2, Zfp12, Nsd3, Alpk1, Mitd1, Nup160, Zdhhc21, Mlh3, Irak4, Mtap,
Sec61a2, Dclre1c, Zmym6, Mcm3ap, Phf8, Tyw5, Zmym1, Caprin2, Inpp5b, Maml1, Zbtb25, Zfp160, Med28, Washc4, Dicer1, Anapc1, Tut4, Zfyve26, Zfp512, Brd8dc, Lrig2, Angel1, Med12, Gtf2h2, Zfp61,
Cand1, Man2a2, Kansl1l, Akap11, Ankar, Cep44, Phf6, Exosc9, Smarcc2, Exosc3, Zfp169, Zfp78, Ralgapa1, Zfp791, Zkscan1, Rabl2, Zfp738, Akap10, Pphln1, Bbs1, Orc4, Rad50, Psme3ip1, Zdhhc17, Tceanc2,
Zfp60, Rbm5, Sp110, Ezh1, Hmg20a, Zcchc9, Map3k7, Prpf38a, Gatad1, Gopc, Kin, Acin1, Pum2, Tmem138, Usp28, Cryzl1, Naa16, Git2, Golga1, Zfp24, Zfp457, Arnt, Nfatc2ip, Ncbp3, Paxbp1,
Atxn2, Gpatch8, Adnp, Zfp14, Cox11, Nhlrc2, Gpbp1l1, Phf20l1, Uhrf2, Polk, Trappc11, S100pbp, Mettl3, Ubap1l, Zfp354c, Wdr73, Krit1, Zfp420, Brwd1, Zfp655, Zfp280d, Ino80d, Kmt5b, Dcp2, Ttc14,
0610030E20Rik, Zbtb34, Purb, Zfp612, Cep83, Uspl1, Pex26, Zfp326, Eya3, Mapkapk5, Rbm12b1, Pkn2, Zfp112, Vps13c, Ccdc93, Kif27, Pias2, Zfp638, Zfp292, Bbs10, Tmem161b, Otud3, Ccar1, Napepld, Xiap,
Fkbp15, U2surp, Ercc6

Transcription factor: Zfp397 (zinc finger protein 397)
